Phenotype: chemical compound accumulation: decreased (prostaglandin E2)
Species: Candida albicans SC5314
Database: Candida Genome Database phenotype annotations
Parent terms: is a chemical compound accumulation: decreased

Genes whose perturbation gives this phenotype (7):
- CCC1 (Ccc1p): null, homozygous diploid, classical genetics PMID:33862618
- CCC2 (Cu(2+)-transporting P-type ATPase): null, homozygous diploid, classical genetics PMID:33862618
- FET3 (ferroxidase): null, homozygous diploid, classical genetics PMID:17470538
- FET99 (Fet99p): null, homozygous diploid, classical genetics PMID:33862618
- FTH1 (Fth1p): null, homozygous diploid, classical genetics PMID:33862618
- FTH2 (Fth2p): null, homozygous diploid, classical genetics PMID:33862618
- OLE2 (Ole2p): null, homozygous diploid, classical genetics PMID:17470538
